# Huntington's disease-like 2

Organism: Xenopus laevis
Source: Alliance of Genome Resources disease annotations
Evidence codes: IEA electronic annotation

A neurodegenerative disease characterized by involuntary movements and abnormalities of voluntary movements, psychiatric symptoms, weight loss, and dementia with onset in the fourth decade and death about 20 years after disease onset, and has material basis in autosomal dominant inheritance of heterozygous expansion of a CAG/CTG repeat in the junctophilin-3 gene (JPH3) on chromosome 16q24.

Associated genes (1):
- jph3.L (junctophilin 3 L homeolog): implicated via orthology, IEA based on JPH3 (Hsa)

Identifier: DOID:0090104
Synonyms: HDL2; Huntington Disease-Like 2; JPH3-RELATED CONDITION
Parent terms: is a choreatic disease; is a neurodegenerative disease; is a dementia; is a cognitive disorder; is a Nervous System Heredodegenerative Disorders
